Organism: Homo sapiens
Source: Harmonizome dataset GeneRIF Biological Term Annotations
Set type: biological term
Association: gene-biological term associations from literature-supported statements describing functions of genes
Measurement: association by literature curation

Genes (77):
ADRB2, ARHGEF12, ARHGEF18, ARRB1, AXIN1, BDKRB2, C1QA, C1QB, C1QC, CAB39, CALML5, CASR, CD47, DCAF1, EIF2S3, ETS1, GLP1R, GNA12, GNA14, GNA15, GNAI2, GNAQ, GNAS, GNB1, GNGT2,
GPRASP1, HUS1, IFNA2, IFNW1, IGF1, IGF2, INIP, INTS3, ITGAV, ITGB3, LAMB3, LAMC2, LCK, LIG1, MAP3K7, MAPK1, MAPK3, MAPK8, NOS3, NUCB2, P2RY2, PCNA, PDCL, PKD1, PLCB1,
PLCG1, PPP1CA, PPP1R11, PPP1R7, PREX1, RAD1, RAD9A, RAP2A, RASD1, RGS3, S1PR1, SEPTIN2, SEPTIN6, SEPTIN7, SEPTIN9, SPHK1, SPSB1, STK11, STRADA, TAB1, TLR2, TLR4, TNFSF13, TNFSF13B, UBXN11,
UNG, YWHAQ

Set: heterotrimeric
